Compounds and their targets, Probes & Drugs
Organism: Homo sapiens

ischemin: BRD4 (biochemical pActivity 4.84); CREBBP (biochemical pActivity 4.72; cellular pActivity 5.3); TP53 (biochemical pActivity 5.01)
PD145005: BRD4 (biochemical pActivity 4.85)
PD242061: BRD4 (biochemical pActivity 4.9)
PD242791: BRD4 (biochemical pActivity 5.0)
PD145405: BRD4 (biochemical pActivity 5.0); BRDT (biochemical pActivity 4.64)
PD242130: BRD4 (biochemical pActivity 5.01)
PD145458: BRD4 (biochemical pActivity 5.01); BRD2 (biochemical pActivity 5.38); CREBBP (biochemical pActivity 4.34)
PD241487: BRD4 (biochemical pActivity 5.02)
PD218173: BRD4 (biochemical pActivity 5.04)
PD144676: BRD4 (biochemical pActivity 5.05)
PD144679: BRD4 (biochemical pActivity 5.07)
GNE-272: BRD4 (biochemical pActivity 5.07); CREBBP (cellular pActivity 5.72); EP300 (cellular pActivity 5.72)
I-BET762 carboxylic acid: BRD4 (biochemical pActivity 5.1)
PD145457: BRD4 (biochemical pActivity 5.11); BRD2 (biochemical pActivity 5.48); CREBBP (biochemical pActivity 4.31)
PD145415: BRD4 (biochemical pActivity 5.12)
PD145455: BRD4 (biochemical pActivity 5.12); CREBBP (biochemical pActivity 4.89); BRD2 (biochemical pActivity 5.64)
PD217657: BRD4 (biochemical pActivity 5.13)
BRD4 Inhibitor-13: BRD4 (biochemical pActivity 5.16)
PD145461: BRD4 (biochemical pActivity 5.16); CREBBP (biochemical pActivity 5.47); BRD2 (biochemical pActivity 5.52)
Lin28 1632: BRD4 (biochemical pActivity 5.16); LIN28A (biochemical pActivity 5.1)
PD217920: BRD4 (biochemical pActivity 5.17)
PD242285: BRD4 (biochemical pActivity 5.18); KMT2A (biochemical pActivity 4.2)
PD144673: BRD4 (biochemical pActivity 5.18); RNASEL (biochemical pActivity 4.58)
PD241728: BRD4 (biochemical pActivity 5.19)
PD144660: BRD4 (biochemical pActivity 5.2)
PD144658: BRD4 (biochemical pActivity 5.22; cellular pActivity 5.15)
PD144671: BRD4 (biochemical pActivity 5.24)
INCB054329: BRD4 (biochemical pActivity 5.26)
INCB-054329: BRD4 (biochemical pActivity 5.26)
PD145167: BRD4 (biochemical pActivity 5.28); BRD2 (biochemical pActivity 5.44); BRD3 (biochemical pActivity 5.66)
UMB298: BRD4 (biochemical pActivity 5.29); CREBBP (biochemical pActivity 6.82); EP300 (biochemical pActivity 6.67)
PD145190: BRD4 (biochemical pActivity 5.36); BRD3 (biochemical pActivity 5.48); BRD2 (biochemical pActivity 5.36)
PD144665: BRD4 (biochemical pActivity 5.37)
PD144675: BRD4 (biochemical pActivity 5.39)
PD144670: BRD4 (biochemical pActivity 5.4)
AX15836: BRD4 (biochemical pActivity 5.44); MAPK7 (inhibitor; biochemical pActivity 8.1; cellular pActivity 8.05)
PD144672: BRD4 (biochemical pActivity 5.45)
PD144664: BRD4 (biochemical pActivity 5.49)
PD145204: BRD4 (biochemical pActivity 5.52); BRD3 (biochemical pActivity 5.89); BRD2 (biochemical pActivity 5.72)
PD145401: BRD4 (biochemical pActivity 5.52); BRDT (biochemical pActivity 5.66)
